Organism: Homo sapiens
Source: Harmonizome dataset DISEASES Text-mining Gene-Disease Association Evidence Scores
Set type: disease
Association: gene-disease associations from automated text-mining of biomedical literature
Measurement: association by text-mining

Genes (1334):
AR, KLK3, DAZ2, DAZ1, GNRH1, PRM1, PRM2, DAZL, SRY, USP26, ACP3, CDY1B, USP9Y, CFTR, CDY1, TNP2, SHBG, FSHR, ACR, RBMY1A1, CATSPER1, PDE5A, PRL, CATSPER2, HSFY1,
HSFY2, STRA8, TNP1, HSPA2, PLCZ1, SYCP3, AKAP4, PRDM9, DPY19L2, DDX25, AMH, DDX3Y, GGN, CDY2A, DDX4, TAF7L, SOD2, ZFY, SRD5A2, EPPIN, TXNDC8, TSPY1, ADRA1D, SEPTIN12, GPX4,
H2BW1, GTF2A1L, TEX11, DNTT, TXNDC2, CD79A, SPEM1, DNAH5, MOV10L1, UBE2B, TSPY3, TSPY10, SPATA16, INSL3, GPX1, KCNU1, CREM, CAT, GPX5, DAZ3, ZFX, RBMXL2, KLHL27, ZMYND15, HSD17B1P1,
STAG3, EIF1AY, CSTF2T, UTY, ADRA1A, PGAM4, LDHC, AKAP3, POLG, LRWD1, FSHB, TF, HSD17B3, DNAI1, KLHL10, CLGN, SEMG1, ESR2, AMHR2, HOOK1, TEKT2, MTHFR, INHA, KRTAP9-3, ESR1,
NOS3, NXF2B, NXF2, GRB2, CNOT7, STRC, STRCP1, TSSK2, SPAG11B, DNALI1, PIWIL1, SOX8, NME8, CLDN11, IFNA2, POMC, PIWIL2, SPATA12, SIRPA, CRISP2, TEX101, GSTM1, SPO11, SOX9, SYCP2,
GDF6, GALNTL5, CDADC1, ZP3, PAIP2B, PGAP1, ALPG, SLC9C1, TGFB1, DNAAF1, CNTROB, ALPP, SPAG16, ALPL, SIRPG, SYCP1, NR5A1, OR8U3, CATSPER4, DPY19L3, GAPDHS, MSH6, TSSK6, DNAAF11, MSMB,
SPATA25, ADGRG2, DBT, CD4, GSTT4, GSTT1, MSH4, VCL, DNAH9, PIWIL4, AMELY, RPS4Y2, RNFT1, WBP2NL, GTSF1L, SPACA4, DNAAF3, GARIN1B, GSG1, TEX13B, TMEM225, OR2W3, SEMG2, MSH5, NANOS1,
UBE2A, ETV5, DNAH11, KLK2, DCAF12L1, CIRBP, TMEM95, SPATA4, DNAH14, DNAH12, FASLG, ODF1, STPG2, ADAM2, ZNRF4, TEX15, LHB, TSPYL1, IL1B, H1-7, RNASE10, NR0B1, TYSND1, DEFB126, SPAG17,
RIMBP3, CATSPER3, TGIF2LX, CCDC73, TCP11L1, DEPDC7, PPP1CC, SLC10A7, HSD3B1, AURKC, SPAG6, ENO4, CASP3, CXCL8, MLH3, ALB, CYP21A2, QSER1, CFAP161, GSTA3, SPATA3, GSTA2, NANOS2, GSTA4, PRMT6,
PICK1, DNAL1, DYNC1H1, CRISP1, GSTA1, INS, SNRPN, ACE, HORMAD1, CEP131, ZPBP, SLC10A6, DAZAP1, TNF, BRDT, TM9SF2, TEX13A, PRSS37, GJA1, AFP, PRKY, TPST2, CMTM2, BMP8A, DEFB106A,
CAPN11, DNMT3L, CSN1S1, SLC26A8, DEFB134, SPAM1, STAR, TSKS, KITLG, TMEM270, CSTF3, SEM1, DMRT1, IZUMO1, SPATA22, ZFP91, IGF1, NSUN7, TRH, SOX5, FSCB, GJB6, HFE, ADCY10, IL6,
GFRA1, OR10J5, OR3A2, WIPF3, CRP, TEKT5, LHCGR, CCIN, RBMXL1, NCOA2, CCNA1, RGS22, CHDH, OCLN, KRT18, ZNF253, CASK, SNRNP70, CLDN10, ROPN1L, UTP14A, MEIG1, GDNF, PRKX, LSM12,
CSNK2B, MND1, AMELX, SERPINA5, FOLH1, RBMX, PRND, WHR1, EDDM3B, SYCE2, TGIF2LY, SPMAP2, BAX, PSAT1, ANXA5, TBC1D20, FANK1, CYP19A1, PAIP1, CSNK2A2, TDRD9, LMTK2, RXFP2, CALR3, ZAN,
MAN2A2, MEI1, SPATA17, SELENOS, PANK2, TTLL1, ELANE, KDM5D, AMACR, DECR1, CLDN8, MFF, DRC9, SOX3, PGR, CUL9, SP9, SPATA7, SPAG11A, TDRD3, LSM6, MAMLD1, PCNA, TP53, TSSK4,
IL1A, BCR, NLRP14, PUM2, RPS4Y1, HECW2, CYP1A1, DNAI2, GSTP1, ACP4, SBF1, PCSK4, ACRV1, FN1, DRC4, CDH18, LIPE, KATNAL1, CDC26, SPAG4, TEX14, OBI1, LTF, PAEP, OXCT2,
DDX19B, NDUFB9, PAIP2, CENPV, HSD17B6, TUBD1, DICER1, KHDRBS1, EDA, GAPDH, NGF, LEP, CCL2, MLN, PEX10, MAP9, GUSB, NECTIN2, HPGDS, CTCF, SMAD2, CRYM, BMP2K, UBE2H, SPAG8,
VARS1, MLH1, DRC2, CDYL, UBQLN3, FKBP6, RABL2A, RABL2B, CLDN3, RACGAP1, CECR2, OSTF1, SOHLH1, PRM3, LHX1, PRLH, FOSL2, OAZ3, GART, MTRR, OLA1, CASP9, SPINK2, EPN3, DPCD,
FTHL17, FGF2, DEFB129, GIMAP6, SMAD9, RAPGEF6, PRSS21, GSR, TEKT1, HLA-B, WASHC4, CLPP, CES5A, TERT, IL10, STAB2, TSBP1, WDR20, TAF7, VDR, HSD17B7, HSFX2, HSFX1, DNAH1, SMTN,
PIWIL3, ESX1, CARD17P, PIP, MYLIP, HSPA4, LYZ, ROPN1, ELP1, HSF2, FST, SLC25A31, SYCE1, CRYGN, GP2, BOLL, YBX2, TXN, HSPA4L, H2AX, ART3, FKBPL, LDHA, CD68, TPST1,
RAB3GAP2, DNAJB6, SLC22A14, OSBP2, MAPDA, PKD1L1, HORMAD2, NOSTRIN, PARD6B, VCY, VCY1B, DRG2, IL2, MPO, MGAM, ALG11, MVD, DLST, SECISBP2, CDH10, MAEL, CLDN2, ACTA2, PARP1, CDC42BPA,
NFYC, AZGP1, PSMA3, EPB41L2, XAGE2, BBS7, PLG, CLK3, XKR6, TBPL1, POU3F1, SPTA1, GAN, REN, ZNF135, KIF1C, XPNPEP3, RAB5C, CADM1, FAM111A, H2AC20, RPLP1, CAMK4, H2AC18, H2AC19,
ANAPC4, CLPX, HIBADH, FGF9, SPRY4, VAMP4, GPER1, PARP2, MPIG6B, GDF15, DEFB106B, TJP1, GAS6, AHRR, BIRC5, XAB2, DCN, SOHLH2, DCXR, DDX47, PTGS2, IGFBP3, PDCD11, DHRS9, THOP1,
VIP, NUPR1, PSG2, ARHGAP20, HMOX1, AHR, ITGA2, SMAD3, PDE11A, PON1, RHOC, KCNK17, MT-ATP8, OBSL1, CALB2, SLC39A5, NOS1, CKMT1A, MIRLET7D, MRAP, HPR, SMCP, CTRL, CDH2, SP6,
PTER, P2RX1, MRC1, LGALS3BP, UBR2, GLOD4, NANOS3, KIF21B, SERBP1, SLC13A3, H4C3, H4C2, H4C1, H4C6, H4C5, H4C4, H4C12, H4C11, H4C9, H4C8, H4C15, BCL6B, H4C14, TSC22D3, EIF3M,
H4C13, APOD, H4C16, MPZL2, SEPTIN3, CD80, OR51E2, DYNLT3, CCN2, RPL6, ATF7IP, IKZF3, NME7, PTN, PRRG4, CKMT1B, CLDN4, EREG, TRPC6, PGC, TDRD1, PROX2, PSMC3IP, IFNA1, DMWD,
LPAR4, AMD1, CCL3, TSPO, SRSF6, OSTM1, PFDN5, SEPTIN14, MNX1, CDT1, COX4I2, FOXP3, CALCA, SERPINA6, TUBA1A, BICC1, CCDC39, NDUFA5, HBA1, CUL4A, PSMC3, GNAO1, CP, CXCL5, KIF18A,
NOVA2, CLNS1A, PATZ1, CPEB1, SNRPE, CACNA2D1, PRDX6, GNRHR, MTA1, MAPK3, SPEF2, CD9, ABCA5, CADM4, GOPC, ATP5F1D, CHD5, ADCY2, NAP1L2, DNAH8, HRH1, FOS, RSPH4A, MAP1S, SLC26A7,
HBA2, PEX5, TTR, HOXC11, OSCP1, STRBP, SMC3, C3, INPP5B, MIR15B, HGS, LRP4, GNA13, IFT122, BMP2, RPSA, IL12A, LY6K, USP9X, EFL1, SRSF4, DHH, CTCFL, OGG1, ATP5F1E,
BMPR1A, PON2, ZMYND10, F3, HTRA2, SYPL1, SHH, YES1, CD44, CKB, GNA12, POLI, TRPC4AP, AKTIP, MCM3, CCT5, PDIA3, MYRF, GGPS1, NPTXR, PSMG3, PHB2, TGFB3, HM13, CDKN2A,
IFI44L, UCHL5, BIN2, NPPC, SH3BP5, FLAD1, SRCIN1, SNRPD1, H1-5, AVEN, PDLIM2, CYBB, HNRNPH1, KLK15, SNORA29, PYGO2, PI3, PEG10, TMEM245, SCUBE1, TNFRSF13C, PTPRC, PAX2, HOXA13, SLC50A1,
CDH13, CAMP, DHDH, TADA3, SET, HGD, SLK, CLCF1, CCT4, LYVE1, SEPTIN5, GRHL1, RNF112, XPNPEP2, HPD, KAT7, TGFBR1, MINK1, OR5K2, SLCO6A1, TNFRSF1A, PEX19, MYH11, ECI1, RNASEL,
DHX15, AKR7A2, EHF, HARS1, CAVIN2, REXO2, NNT, MSR1, TNNI1, GNB1L, TMPO, AIM2, HNRNPL, CD34, C12orf57, PDE4A, SLC47A1, SLC6A7, NKX1-1, CPA3, ING2, PEBP1, FOXA3, ADM2, ECEL1,
BBS9, TNNI2, ACTA1, ZNF384, SKI, PACRG, ARRB2, DLX1, IRS4, OR5K1, USH1G, MCM8, RNASE2, SIX5, CPA4, ATAD3C, NQO1, MFAP2, KCNMA1, EEF1A1, BET1, ANO7L1, GREB1, TRDN, CHGA,
CD6, RNASE3, SPATA21, HSPA1L, ALOX5, HJV, LACTB, NR3C1, SMAD6, TERF1, SHC4, ZNF77, HDAC2, TXNL4B, CYTL1, RAMP2, BRS3, REV1, CNBP, LIF, CRLF1, FLOT1, PCDH17, TNC, RREB1,
PHYH, TFR2, PIK3C2A, XCL1, SMAD7, KIF5A, HDC, BMP1, NPS, SLC2A2, CDH6, PPM1G, CFD, INA, NFATC2, APAF1, SLC35B2, ZNF165, A1CF, OR6B2, CCR2, CD86, PID1, CFAP410, LBR,
MYH1, SCGB1A1, VSX1, DAPK1, TADA1, CUL7, TSKU, SLC6A20, ACOT13, ARSI, BIN3, ADRA1B, BEST1, XAGE1B, PREB, HIPK3, DCAF6, SRSF9, ST8SIA2, SERPINE1, MAPK7, AAAS, TUBA1C, CNDP2, NAA50,
ADCYAP1, SMC1A, ARAF, BID, RASSF1, LGALS8, PXDN, APEX1, ATP5F1B, CD163, CCL14, UROS, EZR, GANC, RBM5, FTL, MMP26, MYH2, TLR1, NMB, POLK, ZDHHC23, WNT3, VAV3, TRPC3,
CALD1, TTBK2, MEA1, TGFB2, MTR, RAB27B, CD2, ATL1, DDX3X, PA2G4, FOXI1, AASS, PIAS3, SHF, PHB1, HBD, FLT4, HAMP, FMR1, PTGER4, GML, TIMP1, CLNK, TLR4, GRAP,
AQP1, TAS2R38, LATS1, IL18R1, TAC1, HOXA5, HBEGF, UGT2B7, COL8A2, CYP20A1, GNRH2, RBMS1, IGLL5, AP2B1, CAV1, XRCC1, DYNLRB1, HBB, FBLIM1, PINX1, ATF3, GLA, CENPE, CDC25A, LAX1,
MLC1, TOB1, POLD1, PER3, RBM15, TNKS, HSD3B2, PGK1, DKKL1, EIF4E, ITGA3, FUT4, ANXA1, UBA52, CYP2R1, PLOD1, ADA, SLC43A2, CAST, CD58, UBR5, ATF2, CORIN, PDSS1, CD151,
ICAM2, NPHS2, TLR2, PLIN1, BIN1, PRTN3, WNT2, RNASE1, SERPINH1, NDRG2, TDRD6, KCNAB2, PROS1, AQP3, ECM1, SCAI, NAMPT, ARHGDIA, ROCK1P1, DDR1, WFDC2, SLC30A4, ACKR5, SYP, OR10R2,
THY1, NOD1, ROCK1, DYNC1I2, SETD1A, MYH7, SORD, MRI1, H2AC14, H2AC7, ALKBH3, H2AZ2, H2AB2, MACROH2A2, H2AB1, NLE1, H2AJ, H2AC12, ATAD3A, NCAM1, H2AC17, CLCN6, H2AC8, H2AC4, WNT11,
RHOB, JMJD6, SPTB, CAPN2, H2AC11, DDB1, JUN, VEGFA, PDZK1IP1, MEGF6, BUB1B, STAT2, IKBKB, TNFRSF18, HGF, BCKDHA, SMAD4, MACROH2A1, TNFSF13B, MGAT4C, CHIT1, PSG9, FDX1, SELE, MEFV,
GRP, RSPO1, XPNPEP1, KRT10, CD8B, COL4A3, CXCL6, ITGA5, C1R, MTSS1, COX10, ID2, SGK1, CBX3, IL23A, FGF10, LY96, NR1H2, PTEN, TGM4, PPARG, TEF, ENO2, OVGP1, ELAVL1,
TAF8, TSG101, PRDM2, PIK3R3, AQP9, ESPL1, SLC26A5, C2CD4B, HMGB1, PPARD, PATE1, DHRS2, PRDM16, CYLD, IL1R1, HAND2, ARSL, LIMK2, BRD3, IGFBP2, RBM3, EIF4B, CYP26B1, FOXA1, ADORA2A,
HMBS, KDM3A, PAOX, BPGM, FTMT, F8, PLK4, CRYBA2, IGF2, PGAM2, PON3, SLPI, LIG3, CCND1, VDAC3, CD320, GNAS, GNB1, FHL1, IL22, RGN, CXCR6, SLC26A9, NKX6-2, MYO5A,
CIP2A, COMP, CD3E, ACSBG1, SMAD5, KCNK5, UAP1, RPL19, TNFRSF4, TMX1, ICAM1, ZEB1, MCAM, TSGA10, TMTC1, SCG2, ANGPTL1, CNTLN, TGFA, FKBP5, PGM1, PRDX1, GATA4, STK17B, THOC1,
TFPI2, PARK7, POU5F1B, MAPK8, NIPBL, PGAP3, BSND, SLC19A2, AGO2, DPP6, TTL, EHD1, KRT7, ELN, KIF27, IGF2R, PISD, ATP2B4, CLCN3, RANBP1, MMP11, CSN3, MAPK1, FHIT, NPY,
PSMB1, NEK1, FTH1, CCNB1, NECTIN1, DCSTAMP, RPIA, PAX8, PPP1R10, C1S, MYH6, TAGLN, CEACAM1, GYPE, IGFBP5, HOXD11, DDX20, H3-3B, H3-3A, RPGR, IFNA21, TKTL1, RAD50, TBX3, ACSL3,
IVD, FLNA, HSD17B4, RAD23A, FPR1, PGAM1, S100A2, ATP6AP1, LAMA2, RAB18, PAX5, CACNA1B, SCARB1, HYDIN, FBXO32, MSTN, GATA2, WNT8B, MAGEA9B, JAM3, MAGEA9, LAP3, SRPX2, EDN1, ALLC,
NOBOX, HLA-DRB1, CCL1, EPAS1, PCDH10, BBS4, IFNA17, PDPN, RGPD3, NRIP1, NFE2L2, TEP1, CXCL12, ADAD1, SLC22A1, TP63, CRYBB3, SELENOW, TFG, A1BG, CCNE1, SARS1, CD209, NFYB, OSBP,
CD8A, SOX10, CHEK2, CXCL1, EGR2, PCSK7, PCLAF, PSIP1, SERPINA2, PYCR1, BAK1, USP5, LATS2, MMP12, RELA, F2RL1, SRR, SACS, BDNF, TAS1R3, KMT2E, PXT1, METTL13, KMT2A, EGR4,
HLA-E, SPAG9, HLA-DPB1, ARHGEF16, CYP11A1, MTM1, NAT1, CRABP2, SIRT3, BBS2, SETDB1, CXCL2, KDM5C, FLT1, HSPE1, ANOS1, MRE11, CYP2C8, MIR25, SLC40A1, UCHL3, BMP4, SNRPA, CTNS, RASGRF1,
MIER1, HCRT, MAN1A1, COL1A2, STS, CLCN2, POU5F1, SMOX, CRH

Gene list: male reproductive system disease
A reproductive system disease that affects male reproductive organs. (Human Disease Ontology, DOID_48)
